# TG(18:2(9Z,12Z)/18:1(9Z)/18:3(9Z,12Z,15Z))[iso6]

Organism: Homo sapiens
Source: Harmonizome dataset HMDB Metabolites of Enzymes
Set type: metabolite
Association: protein-metabolite associations by manual literature curation
Measurement: association by literature curation

Genes (26):
- PNLIPRP1 (pancreatic lipase related protein 1)
- DGAT2 (diacylglycerol O-acyltransferase 2)
- PNLIPRP3 (pancreatic lipase related protein 3)
- CEL (carboxyl ester lipase)
- MOGAT3 (monoacylglycerol O-acyltransferase 3)
- MOGAT2 (monoacylglycerol O-acyltransferase 2)
- LIPC (lipase C, hepatic type)
- DGAT1 (diacylglycerol O-acyltransferase 1)
- MOGAT1 (monoacylglycerol O-acyltransferase 1)
- PNPLA3 (patatin like domain 3, 1-acylglycerol-3-phosphate O-acyltransferase)
- PNPLA4 (patatin like domain 4, phospholipase and triacylglycerol lipase)
- CES1 (carboxylesterase 1)
- LPL (lipoprotein lipase)
- PLB1 (phospholipase B1)
- LIPG (lipase G, endothelial type)
- PNPLA2 (patatin like domain 2, triacylglycerol lipase)
- LIPF (lipase F, gastric type)
- MGLL (monoglyceride lipase)
- P4HB (prolyl 4-hydroxylase subunit beta)
- LIPE (lipase E, hormone sensitive type)
- GPAT3 (glycerol-3-phosphate acyltransferase 3)
- PLIN4 (perilipin 4)
- APOC2 (apolipoprotein C2)
- MTTP (microsomal triglyceride transfer protein)
- PNLIP (pancreatic lipase)
- PNLIPRP2 (pancreatic lipase related protein 2 (gene/pseudogene))

Link: http://www.hmdb.ca/metabolites/HMDB10482
